# muscular dystrophy-dystroglycanopathy type B6

Organism: Danio rerio
Source: Alliance of Genome Resources disease annotations
Evidence codes: IEA electronic annotation

A congenital muscular dystrophy characterized by autosomal recessive inheritance of muscular dystrophy with mental retardation and structural brain abnormalities that has material basis in homozygous or compound heterozygous mutation in the LARGE gene on chromosome 22q12.

Associated genes (1):
- large1 (LARGE xylosyl- and glucuronyltransferase 1): implicated via orthology, IEA based on LARGE1 (Hsa), Large1 (Mmu)

Identifier: DOID:0110637
Synonyms: congenital muscular dystrophy-dystroglycanopathy with impaired intellectual development, type B6; congenital muscular dystrophy-dystroglycanopathy with mental retardation, type B6; congenital muscular dystrophy, LARGE-related; congenital muscular dystrophy, type 1D; MDC1D; MDDGB6
Parent terms: is a autosomal recessive disease; is a muscular dystrophy-dystroglycanopathy type B; is a intellectual disability
